CTCF-related neurodevelopmental disorder
Homo sapiens, GenCC gene-disease validity submissions

Identifier: MONDO:0014213

Genes (1):
- CTCF (CCCTC-binding factor): definitive (autosomal dominant, Ambry Genetics); strong (autosomal dominant, Labcorp Genetics (formerly Invitae)) PMID:23746550 PMID:28619046; supportive (autosomal dominant, Orphanet) PMID:23746550; definitive (autosomal dominant, G2P) PMID:23746550
